Gene set: PSS008
Species: Homo sapiens
Database: Enrichr library DepMap CRISPR GeneDependency CellLines 2023
Set type: genes whose CRISPR knockout reduces the fitness of a cancer cell line
Resource: https://depmap.org/

Genes (395):
ABHD11, AKIRIN1, AKR1B15, AKTIP, ALDOC, ALG12, ANGPTL4, ANKRD39, ANP32E, AP1G2, APEX1, APH1A, ARF6, ARHGAP11A, ARL4D, ARMC10, ARPC2, ASCC3, ATP5MC1, ATP5MG, ATP5MK, ATRX, AURKAIP1, BAZ1B, BBLN,
BCDIN3D, BIRC6, BLTP2, BMPR1A, BRMS1, C11orf91, C16orf86, C17orf58, C1orf122, C1orf52, C1orf56, C2orf68, C3orf38, CASC3, CATSPER1, CBFB, CCDC9, CCNE1, CD276, CDADC1, CDC25A, CDC42SE1, CEND1, CENPX, CEPT1,
CFAP276, CFAP57, CHKA, CIAO2A, CIT, CITED4, CKS2, CLEC3B, CLK2, CMC1, CNIH1, CNPY2, COASY, COG6, COIL, COQ2, COX5B, CRACR2B, CRYGD, CUTA, CYB561D1, CYP27B1, DAXX, DCAF10, DCAKD,
DDA1, DDN, DERL2, DHRS4, DIPK1A, DLX5, DLX6, DNAJA1, DNAJB11, DNAJB9, DOLPP1, DPH6, DPM2, DPM3, DRAP1, DRC11, DRC5, DROSHA, DSCC1, E2F3, EEF1AKMT3, EEIG2, EFNA3, EGLN1, EGR2,
EHMT1, EIF4E2, EMC4, ENSA, EPOP, ERAL1, ERBB2, ERCC1, ESYT1, EXOC8, EXTL2, FAAP20, FAM168A, FAM171B, FAM177A1, FAM229A, FAM50A, FANCA, FANCE, FANCF, FANCM, FAR2, FBXL6, FBXO33, FBXW4,
FERMT2, FGFBP3, FGFR1OP2, FKBP1A, GABARAP, GAS1, GID4, GIGYF1, GIGYF2, GLRX3, GLRX5, GNAO1, GNAQ, GOLGA6B, GOLGA8R, GOLT1B, GPX8, GSTM4, GZMB, H1-2, H2AC25, H2AC7, H2AC8, H2BC18, H3C10,
H3C2, H4C3, HEATR3, HEXIM1, HIPK1, HJV, HNRNPA0, HNRNPA1, HNRNPA2B1, HNRNPR, HOXC10, HOXD1, HOXD11, HYI, IGDCC4, IL17D, INHBE, INTS10, INTS15, IRF2BP1, IRF2BPL, IRS1, JMJD6, KCNMB4, KCNT1,
KCTD10, KIAA1143, KIAA1328, KIF2C, KLF16, KMT5B, KRAS, KRT31, KRTAP4-3, KRTAP9-6, LAGE3, LAMTOR4, LARP1, LCE3A, LCN6, LENG1, LILRA4, LIMD2, LIN7C, LIN9, LIX1L, LMNA, LRRC37A3, LRRC37B, LRRC57,
LRRC73, LSM12, LST1, LTAP1, LTB4R, LUC7L2, MAIP1, MANF, MARCHF5, MARCHF9, MAST1, MEAF6, MED7, METTL17, METTL25, MGA, MICOS10, MKRN1, MPND, MRPL18, MRPL44, MRPL54, MRPL58, MRPL9, MRPS28,
MSRB1, MT1X, MT2A, MTFMT, MTRF1L, MXRA7, MYCBP, MYG1, MZT2A, NACA2, NASP, NDUFA12, NDUFA3, NDUFA6, NDUFAF3, NDUFS3, NFKBIE, NISCH, NOA1, NPHP4, NUDCD2, NUDT17, OR1D5, OR1E2, OR4K1,
OR4N2, OST4, OVCA2, P3H1, PABIR1, PCNX3, PDCD6, PDCD6IP, PDCL, PDPR, PEX11B, PGBDF, PHF12, PHLDA3, PIGY, PKLR, PLEKHM1, PNKP, POFUT4, POGZ, POLE3, POLQ, POLR2M, POM121, PPP1R35,
PPP1R3E, PRKAR1A, PRKRIP1, PROCR, PRRC2A, PSPC1, PSRC1, PSTK, PTTG1, PYURF, QTRT1, RAB11A, RAB3A, RAB4A, RAB6A, RANBP1, RASL10A, RCC1L, RDM1, REV3L, RFC1, RGP1, RHOF, RILP, RMND5A,
RNF11, RNF181, RNF212B, RNF31, RNF40, ROPN1L, RPP25L, RRAGA, RSAD1, RSPH9, RTL8B, RUNX2, SCNM1, SCYL1, SDHAF1, SELENOH, SELENOW, SEPSECS, SETD5, SFR1, SGPP1, SHROOM3, SIX1, SLC25A22, SLC25A28,
SLC25A38, SLC30A7, SLC30A9, SLC33A1, SLC4A1AP, SMG8, SMIM7, SNAI2, SNAP29, SNRNP48, SOWAHC, SPINT1, SPMAP1, SPNS1, SPTSSA, SRRD, SRRM2, STX10, SUB1, SUZ12, TACC3, TAF1D, TALDO1, TBC1D28, TCERG1,
TEDC2, TERF2IP, TGOLN2, TMED9, TMEM151B, TMEM205, TMEM44, TOR2A, TRIM54, TRIM9, TSC22D2, TUBA1A, TUBB4B, TUFM, TYW2, UBAP1L, UBE2S, UBE4B, UCN, UFL1, UFM1, UNC50, UQCC3, UQCRQ, VMA21,
VOPP1, VPS29, VSTM2B, VTI1B, WAC, WDR26, WDR44, WDR83OS, WDTC1, XYLT2, YEATS2, YPEL1, YWHAG, ZFC3H1, ZFHX4, ZNF511, ZNF593, ZNF687, ZNG1A, ZNRD2
